Organism: Homo sapiens
Source: ChEA3 tissue library, heart
Content: genes co-expressed with the factor in samples of this tissue

Co-expressed genes (300):
ZNF615, ZNF776, TRPM7, KRIT1, MKLN1, SNX13, ZNF546, ZNF548, ZNF780B, APC, TTC21B, FNIP1, MAP3K2, ZNF527, POLK, SPG11, MLH3, MORC3, ZNF559, AFG1L, ZNF480, ZNF772, ZFYVE16, HECTD1, ZNF33A,
SCAF11, ZNF41, UBR1, ZNF283, ARFGEF1, ZNF680, FAM135A, LNPEP, ZNF304, USP8, PIK3R4, VPS8, ATF2, SETDB2, ZNF585B, ERCC6L2, BDP1, ZNF562, ZNF181, ZCCHC4, STAM2, STK3, QTMAN, LONP2, ZNF44,
ZNF432, PIK3CA, SETX, ZNF12, ZDHHC17, ATP11B, ZBTB1, DENND1B, KLF12, IBTK, ZNF619, EPC2, ATE1, ZNF510, N4BP2L2, ARMC2, ARMC8, ZBTB25, MTO1, CENPC, NEK1, MYO9A, DDX6, AKAP11, ZNF644,
DOP1A, ZFX, DYRK1A, HCFC2, ZC3H12C, AP5M1, MTMR9, CAPN7, LATS1, ARHGAP5, ZNF426, TCEANC2, LPP, MFAP3, TRAPPC8, ZNF470, CEP192, ZMYM5, CEP350, ZSCAN30, ATAD2B, ZNF132, RSPH3, ZNF91, ZNF37A,
UBE4A, RICTOR, SCAF8, RBAK, ALS2, BIRC6, STAG1, INO80D, RNF19A, AGTPBP1, OPA1, MPDZ, ZNF141, VCPIP1, ZNF594, CUL5, NBN, GK5, SEPSECS, ARHGAP12, NBAS, NCOA2, GDAP2, ANGEL2, ASH1L,
ZNF248, OTULIN, NR2C2, RP11-213G2.3, COG3, MIA3, SLK, ITCH, LCLAT1, ICE2, ARFGEF2, MAP4K3, DENND4C, ZNF268, VPS54, CCNT2, ZNF577, ELF2, BMPR1A, ZFP3, ZNF595, SECISBP2L, EFCAB7, CDKAL1, ZHX1,
MCPH1, TMEM106B, HEMK2, PDE12, FOXN2, BRD10, TBC1D32, WDFY3, KAT6B, ZNF790, ZDHHC15, THUMPD1, CNKSR3, VWA8, SENP7, LRRC57, ZNF14, ZNF507, ZNF549, APPL1, NPHP3, TENT2, ZNF254, PEX13, ZNF880,
AGO3, ZBTB41, PCM1, CLN5, RP11-437B10.1, DDX60L, DMD, ZNF606, ZBTB44, HYCC2, KBTBD2, GCFC2, ZNF37BP, FBXL3, TMEM170B, RNF180, DDX60, PPP1R9A, PALS1, LTN1, RASAL2, ICA1L, SMAD5, ZNF780A, ZNF805,
OXR1, BLZF1, SPAG9, PUS7L, SWT1, TRNT1, FASTKD2, PIBF1, UBR3, CRPPA, LIN7A, ZNF81, BLTP3B, SFMBT1, CTNNA3, CRYBG3, ZNF26, SLC25A53, RAPGEF2, KRABD2, GVQW1, ZNF674, RAPGEF6, ZNF721, KRABD5,
MRPL42, CAMSAP2, NUFIP2, PHC3, STK33, EXOC6B, GUF1, SOS2, FGD4, CLK4, XIAP, SLC25A16, ICE1, ZNF234, ZNF329, EFCAB6, RELCH, GPALPP1, FAABTP, ZNF788P, AGGF1, PJA2, ZNF224, DDHD2, KIAA1143,
REV3L, ZMYM6, MTRF1, METTL25, FBXO34, ZNF518B, INTS2, ZYG11B, ATF7IP, RANBP2, PXMP4, KATNAL1, PHLDB2, TBC1D12, PLCL2, CDKL5, ZNF483, MYCBP2, PDS5B, SLC60A2, ZNF543, RUFY2, TMOD2, ZNF551, ZNF333,
FBXW7, ANKRD26, SP4, DPY19L1P1, KIAA0825, SCYL3, MTPAP, USP25, ZNF568, UBN2, GIGYF2, ZNF623, ZBTB6, DPP8, USP45, ZFR, ZNF654, SLC35F5, C8orf44, ZNF431, LNX2, INPP4B, RBSN, NHLRC3, FCHO2

Transcription factor: ZNF17 (zinc finger protein 17)
